GO term: negative regulation of vitamin D biosynthetic process
Species: Homo sapiens
Database: Gene Ontology annotations
Description: Any process that decreases the rate, frequency or extent of a vitamin D biosynthetic process. Vitamin D biosynthesis is the chemical reactions and pathways resulting in the formation of vitamin D, any of a group of related, fat-soluble compounds that are derived from delta-5,7 steroids and play a central role in calcium metabolism. Specific forms of vitamin D include calciferol (ergocalciferol; vitamin D2) and cholecalciferol (calciol; vitamin D3).
Identifier: GO:0010957
Parent terms: is a negative regulation of steroid biosynthetic process; is a negative regulation of vitamin metabolic process; is a regulation of vitamin D biosynthetic process
Regulates: negatively regulates vitamin D biosynthetic process
Aspect: biological process
Evidence codes: IDA direct assay; IEA electronic annotation

Genes annotated directly (4):
- GFI1 (growth factor independent 1 transcriptional repressor): acts upstream of, IDA PMID:15947108
- NFKB1 (nuclear factor kappa B subunit 1): involved in, IDA PMID:15243130
- SNAI1 (snail family transcriptional repressor 1): involved in, IDA PMID:19502595; IEA
- SNAI2 (snail family transcriptional repressor 2): involved in, IDA PMID:18485278; IDA PMID:19502595; IEA
